# apoptosis: increased (paraquat)

Organism: Saccharomyces cerevisiae S288C
Source: Saccharomyces Genome Database phenotype annotations

Genes whose perturbation gives this phenotype (1):
- UBI4 (ubiquitin): null, classical genetics PMID:29116578

Parent terms: is a apoptosis: increased
